# positive regulation of cristae formation

Organism: Bos taurus
Source: Gene Ontology annotations
Aspect: biological process
Evidence codes: IEA electronic annotation; ISS sequence or structural similarity

Any process that activates or increases the frequency, rate or extent of cristae formation.

Genes annotated directly (2):
- MICU1 (mitochondrial calcium uptake 1): involved in, ISS; IEA
- ADCK1 (aarF domain containing kinase 1): involved in, IEA

Identifier: GO:1903852
Synonyms: up regulation of cristae formation; up-regulation of cristae formation; upregulation of cristae formation
Parent terms: is a positive regulation of organelle organization; is a regulation of cristae formation
Regulates: positively regulates cristae formation
